6-phosphofructokinase complex
Caenorhabditis elegans, Gene Ontology annotations

A protein complex that possesses 6-phosphofructokinase activity; homodimeric, homooctameric, and allosteric homotetrameric forms are known.

Identifier: GO:0005945
Parent terms: is a transferase complex, transferring phosphorus-containing groups; part of cytosol
Aspect: cellular component
Evidence codes: IBA biological aspect of ancestor; IEA electronic annotation

Genes annotated directly (2):
- pfk-1.1 (ATP-dependent 6-phosphofructokinase 1): part of, IBA; IEA
- pfk-1.2 (ATP-dependent 6-phosphofructokinase 2): part of, IBA
